Organism: Caenorhabditis elegans
Source: Alliance of Genome Resources disease annotations
Evidence codes: IEA electronic annotation

Associated genes (3):
- cnnm-1 (Metal transporter cnnm-1): implicated via orthology, IEA based on CNNM4 (Hsa)
- cnnm-2 (Metal transporter cnnm-2): implicated via orthology, IEA based on CNNM4 (Hsa)
- cnnm-3 (Metal transporter cnnm-3): implicated via orthology, IEA based on CNNM4 (Hsa)

Disease: Jalili syndrome
A syndrome characterized by amelogenesis imperfecta and cone-rod retinal dystrophy that has material basis in homozygous or compound heterozygous mutation in CNNM4 on chromosome 2q11.2.
Identifier: DOID:0111404
Synonyms: cone rod dystrophy-amelogenesis imperfecta; cone rod dystrophy-amelogenesis imperfecta syndrome; cone-rod dystrophy and amelogenesis imperfecta
Parent terms: is a cone-rod dystrophy; is a autosomal recessive disease; is a retinitis pigmentosa; is a amelogenesis imperfecta; is a syndrome
